Organism: Candida albicans SC5314
Source: Candida Genome Database phenotype annotations

Genes whose perturbation gives this phenotype (9):
- PKC1 (protein kinase C): null, homozygous diploid, classical genetics, cells lyse even under hypertonic conditions PMID:8813761
- VRG4 (GDP-mannose transporter): repressible, heterozygous diploid, classical genetics, cells lyse PMID:11741841
- SLN1 (Sln1p): null, homozygous diploid, classical genetics PMID:9493379
- HOG1 (mitogen-activated protein kinase): null, homozygous diploid, classical genetics PMID:16151209; null, homozygous diploid, classical genetics PMID:12684384; null, homozygous diploid, classical genetics PMID:8824643; 3 more
- CYR1 (adenylate cyclase): null, homozygous diploid, classical genetics PMID:15269278
- TPK1 (cAMP-dependent protein kinase catalytic subunit TPK1): null, homozygous diploid, classical genetics PMID:19391100
- VPS11 (tethering complex subunit): null, homozygous diploid, classical genetics PMID:12796286
- VPS34 (phosphatidylinositol 3-kinase): null, homozygous diploid, classical genetics PMID:11065354
- PLC1 (phosphatidylinositol phospholipase C): repressible, heterozygous diploid, classical genetics PMID:16207920

Further genes annotated to more specific terms (8):
BCY1 ERG251 HST3 RTT109 SSK2 SSU81 TAF14 YAF9

Phenotype: osmotic stress resistance: decreased
The level of resistance to high or low osmolarity.
Child terms with annotated genes: osmotic stress resistance: decreased (glucitol) (3); osmotic stress resistance: decreased (sodium chloride) (8)
